Transcription factor: ZNF675 (zinc finger protein 675)
Species: Homo sapiens
Database: ChEA3 tissue library, skin
Content: genes co-expressed with the factor in samples of this tissue

Co-expressed genes (300):
CCDC30, PDE6A, CNKSR3, TOGARAM2, SPATA6L, RPS6KA5, ZNF431, ZNF506, RP11-307A17.2, MCF2L2, AP4S1, SAG, FAM221A, SLC60A2, OLA1P3, ZNF713, SSTR2, ZNF793, CA5A, ZNF844, EYS, EFCAB12, SLC35E3, KIR3DX1, CTD-2554C21.2,
NIBAN3, ACBD7, C5AR2, ZNF430, ATF7IP2, ZBTB8B, RNF125, ZNF91, ZFP14, ZNF383, CTCFL, TMC2, ZNF8, GALR1, FAM227A, POU5F2, AGO3, L2HGDH, CFAP92, RP11-169L17.3, ZNF154, FCAR, ADAMTSL3, RP11-153M7.3, EFHC1,
C4BPB, ZNF382, ZNF891, ZNF774, ZNF556, KIF6, ZNF726, MORN3, KLRD1, LINC02210, PCDHA4, MGAT4C, RP11-455G16.1, FRRS1L, TPH2, RP5-1000K24.2, ZNF681, RP11-646I6.3, ZNF765, NCMAP, CAPS, HELB, AKAP5, PKD1L2, EFCAB6,
COL28A1, EML6, C4orf36, LINC02898, PGM5P2, SPIB, SLC19A3, CDKL5, ZNF101, TCTN1, FAM228B, KIAA1328, HAMP, CHRNA7, ASB3, MPV17L, SFXN2, KCNB1, TMEM116, SCAI, RABGAP1L, ADGRG2, NPFFR1, C8orf34, RP11-286N22.8,
SLC1A6, LDHAL6CP, DMAC2L, C12orf76, ZNF766, MBD5, ACSM2A, ZNF829, TCAF2, ATP10B, PTCHD1, USP6NL, CFLAR, IRAK1BP1, RPAP2, SLC14A2, ACOT11, MEFV, ZBTB25, OPHN1, PPP5D1P, FGF13, USP8, CFAP69, KLB,
TSLIG3C, CHST6, EPB41L4A, ZNF665, ZNF26, UNC13C, SERPINA10, ZNF674, INTU, ORC4, ZNF280D, GLIPR1L2, KCNE1, BAZ2B, IYD, CFAP54, CFAP74, ODF2L, ZNF471, NOPCHAP1, REL, ZNF587, N4BP2L2, CCDC122, ZNF117,
HTRA4, ATP9B, FRK, LHFPL5, ZNF788P, ZNF714, CATSPERB, GEMIN6, LRIG2, TMEM213, GYG2P1, BMS1P1, CATSPERG, NPAP1, TFPI, ZNF519, BTNL9, SRD5A1, CEP43, EFCAB3, RASGRP3, SLFN12L, C2orf81, CTC-281F24.3, GSG1,
ZKSCAN3, TCF23, YAF2, SLC71A3P, F2RL3, ADH4, PTGR2, LRRC57, KLHL6, MIPOL1, SPTLC3, MYCBPAP, RGR, RP1-274L7.4, ZNF554, ZC3H8, HCAR1, HINFP, SCIMP, DDHD1, WDPCP, NEK5, NUGGC, ABHD18, PSMG4,
CRYBB2P1, CACNB4, TRIM73, KPNA5, SLC35A3, MTO1, LY9, ZNF626, GK5, HYCC2, AK9, CFAP221, KCNV1, MPLKIP, MYLK3, C2orf92, IL12RB1, XKR9, SLC27A5, TPTEP1, CYP3A5, DAPK2, VPS13B, TEX9, FAM47E,
CYSLTR1, ASTN2, RP11-586D19.1, SHPRH, AC073065.3, ZNF345, ZDHHC15, ZNF347, CHST12, FBXO24, TPTE2P2, INO80C, PARP15, RP11-437B10.1, KCNN3, SCAND2P, KCNA7, ANKLE1, ZNF37A, ACSM2B, ZNF37BP, ATAD2B, CDC20B, XRCC2, ZNF850,
RYR3, CRLF3, FBXL18, SLC25A16, SCN3B, DELEC1, GPR137C, CRX, LRRC36, PUS7L, PRR19, SLC16A7, GPR82, MCM9, STARD8, ZNF785, ZNF169, TECRL, RIMS2, PLEKHD1, SULT1B1, LRRC74B, UGT2A1, HLA-L, NXNL2,
SLC60A1, ZNF19, FBXL20, ADAM32, RP11-484L7.2, NLRP12, ZNF43, IGSF6, KLHL33, CYP1A2, MRPS17P1, ARHGAP28, MYT1L, ZMAT1, SPN, CENPC, TRAPPC3L, SLC26A8, CEACAM22P, TMEM266, WDR31, TMEM192, AP3B2, GLB1L3, CNOT2
